Jun (Jun proto-oncogene, AP-1 transcription factor subunit)
Mus musculus, TFLink, small-scale evidence

Targets (222):
- Il24: inferred by curator [TRRUST]; PMID 29087512, 21357535
- Ctsk: chromatin immunoprecipitation assay, inferred by curator [GTRD, TRRUST]; PMID 17897792, 29087512, 27924024
- Emilin1: chromatin immunoprecipitation assay, inferred by curator [GTRD, TRED]; PMID 27924024, 17202159
- Sirt1: chromatin immunoprecipitation assay, inferred by curator [GTRD, TRRUST]; PMID 23161884, 29087512, 27924024
- Timp1: chromatin immunoprecipitation assay, inferred by curator [GTRD, TRED, TRRUST]; PMID 8557686, 15240007, 29087512, 27924024, 17202159, 8195127
- Klk1b4: chromatin immunoprecipitation assay, inferred by curator [GTRD, TRED]; PMID 27924024, 17202159
- Penk: chromatin immunoprecipitation assay, inferred by curator [GTRD, TRRUST]; PMID 2512642, 29087512, 27924024
- Or1x2: inferred by curator [TRED]; PMID 17202159
- Cxcl15: inferred by curator [TRRUST]; PMID 12600878, 29087512, 12218154
- Acvr1: chromatin immunoprecipitation assay, inferred by curator [GTRD, TRRUST]; PMID 29087512, 27924024, 17270292
- Aldh3a1: chromatin immunoprecipitation assay, inferred by curator [GTRD, TRRUST]; PMID 10591537, 29087512, 27924024
- Fgl2 (fibrinogen-like protein 2): chromatin immunoprecipitation assay, inferred by curator [GTRD, TRED]; PMID 27924024, 17202159
- Cyp19a1: inferred by curator [TRRUST]; PMID 29087512, 19605792
- Klf1 (Kruppel-like transcription factor 1 (erythroid)): inferred by curator [TRED]; PMID 17202159
- Smurf1: chromatin immunoprecipitation assay, inferred by curator [GTRD, TRRUST]; PMID 24631292, 29087512, 27924024
- Star: inferred by curator [TRED, TRRUST]; PMID 17202159, 29087512, 14673133
- Fosl1: chromatin immunoprecipitation assay, inferred by curator [GTRD, TRRUST]; PMID 17082637, 29087512, 27924024
- C1qtnf3: chromatin immunoprecipitation assay, inferred by curator [GTRD, TRRUST]; PMID 29087512, 27924024, 22644487
- Fgfr1: chromatin immunoprecipitation assay, inferred by curator [GTRD, TRED]; PMID 27924024, 17202159
- Jund: inferred by curator [TRED]; PMID 17202159
- Il7r: chromatin immunoprecipitation assay, inferred by curator [GTRD, TRED]; PMID 27924024, 17202159
- Cacna1e: chromatin immunoprecipitation assay, inferred by curator [GTRD, TRED]; PMID 27924024, 17202159
- Myb: chromatin immunoprecipitation assay, inferred by curator [GTRD, TRED]; PMID 27924024, 17202159
- Ptgs2: chromatin immunoprecipitation assay, inferred by curator [GTRD, TRED, TRRUST]; PMID 17996688, 10842315, 23172667, 27924024, 17202159, 14552705 and 1 more
- Pah: chromatin immunoprecipitation assay, inferred by curator [GTRD, TRED]; PMID 27924024, 17202159
- Klf4: chromatin immunoprecipitation assay, inferred by curator [GTRD, TRED]; PMID 27924024, 17202159
- Igkv10-96: inferred by curator [TRRUST]; PMID 7816634, 29087512
- Gnrh1: chromatin immunoprecipitation assay, inferred by curator [GTRD, TRRUST]; PMID 9795199, 29087512, 27924024
- Bmp2: chromatin immunoprecipitation assay, inferred by curator [GTRD, TRRUST]; PMID 29087512, 27924024, 18495116
- Gja5 (gap junction protein, alpha 5): chromatin immunoprecipitation assay, inferred by curator [GTRD, TRED]; PMID 27924024, 17202159
- Gzmb (granzyme B): chromatin immunoprecipitation assay, inferred by curator [GTRD, TRED]; PMID 27924024, 17202159
- Fos: chromatin immunoprecipitation assay, inferred by curator [GTRD, TRED, TRRUST]; PMID 10208434, 2124241, 27924024, 8016110, 17202159, 29087512 and 1 more
- Prdm1: chromatin immunoprecipitation assay, inferred by curator [GTRD, TRRUST]; PMID 29087512, 27924024, 19237549
- Crisp1: chromatin immunoprecipitation assay, inferred by curator [GTRD, TRED]; PMID 27924024, 17202159
- Csf1r: chromatin immunoprecipitation assay, inferred by curator [GTRD, TRRUST]; PMID 9988737, 29087512, 27924024
- Gad1: chromatin immunoprecipitation assay, inferred by curator [GTRD, TRED]; PMID 27924024, 17202159
- Serpinb5: chromatin immunoprecipitation assay, inferred by curator [GTRD, TRRUST]; PMID 29087512, 27924024, 21187389
- Ccnd2: chromatin immunoprecipitation assay, inferred by curator [GTRD, TRED, TRRUST]; PMID 17202159, 29087512, 16966326, 27924024
- Ngf: chromatin immunoprecipitation assay, inferred by curator [GTRD, TRRUST]; PMID 2111020, 29087512, 27924024
- Prdx6: inferred by curator [TRED]; PMID 17202159
- Il27: chromatin immunoprecipitation assay, inferred by curator [GTRD, TRRUST]; PMID 21482740, 29087512, 27924024
- Ccnd1: chromatin immunoprecipitation assay, inferred by curator [GTRD, TRRUST]; PMID 23135283, 23172667, 18567804, 16966326, 27924024, 10790372 and 3 more
- Ivl: inferred by curator [TRRUST]; PMID 29087512, 15025563
- Rdh1: chromatin immunoprecipitation assay, inferred by curator [GTRD, TRED]; inferred by curator [TRED]; PMID 27924024, 17202159
- Prh1: inferred by curator [TRED]; PMID 17202159
- Nfkb1: chromatin immunoprecipitation assay, inferred by curator [GTRD, TRRUST]; PMID 29087512, 27924024, 1740105, 8896238
- Csf1: chromatin immunoprecipitation assay, inferred by curator [GTRD, TRED]; PMID 27924024, 17202159
- Cyp11a1: chromatin immunoprecipitation assay, inferred by curator [GTRD, TRRUST]; PMID 17218410, 29087512, 27924024
- Il9 (interleukin 9): inferred by curator [TRED]; PMID 17202159
- Gba1: chromatin immunoprecipitation assay, inferred by curator [GTRD, TRED]; PMID 27924024, 17202159
- Ecm1: chromatin immunoprecipitation assay, inferred by curator [GTRD, TRED]; PMID 27924024, 17202159
- Srxn1: inferred by curator [TRRUST]; PMID 29087512, 20826812
- Nanos2: chromatin immunoprecipitation assay, inferred by curator [GTRD, TRRUST]; PMID 16274887, 29087512, 27924024, 15009112, 20430007, 14565925
- Met: inferred by curator [TRRUST]; PMID 10713700, 29087512; chromatin immunoprecipitation assay, inferred by curator [GTRD, TRED]; inferred by curator [TRED]; PMID 27924024, 17202159
- Tlr4: chromatin immunoprecipitation assay, inferred by curator [GTRD, TRED]; PMID 27924024, 17202159
- Ifne: chromatin immunoprecipitation assay, inferred by curator [GTRD, TRRUST]; PMID 15217985, 29087512, 27924024
- Cd5: chromatin immunoprecipitation assay, inferred by curator [GTRD, TRED]; PMID 27924024, 17202159
- Crabp1: chromatin immunoprecipitation assay, inferred by curator [GTRD, TRED]; PMID 27924024, 17202159
- Dbh: inferred by curator [TRED]; PMID 17202159
- Nectin2: chromatin immunoprecipitation assay, inferred by curator [GTRD, TRRUST]; PMID 16250013, 29087512, 27924024
- Asah1 (N-acylsphingosine amidohydrolase 1): chromatin immunoprecipitation assay, inferred by curator [GTRD, TRRUST]; PMID 29087512, 27924024, 24091326
- Msx1: chromatin immunoprecipitation assay, inferred by curator [GTRD, TRED]; PMID 27924024, 17202159
- Dmtf1: chromatin immunoprecipitation assay, inferred by curator [GTRD, TRRUST]; PMID 29087512, 27924024, 15601844
- Il6: chromatin immunoprecipitation assay, inferred by curator [GTRD, TRED, TRRUST]; PMID 27924024, 18490655, 20351184, 17202159, 29087512, 15649404
- Esr1: chromatin immunoprecipitation assay, inferred by curator [GTRD, TRRUST]; PMID 21191649, 29087512, 27924024
- Bcl3 (B cell leukemia/lymphoma 3): chromatin immunoprecipitation assay, inferred by curator [GTRD, TRED, TRRUST]; PMID 17202159, 29087512, 27924024, 10779330
- Elavl1: chromatin immunoprecipitation assay, inferred by curator [GTRD, TRED]; PMID 27924024, 17202159
- Src: chromatin immunoprecipitation assay, inferred by curator [GTRD, TRRUST]; PMID 15541355, 29087512, 27924024
- Loricrin: inferred by curator [TRRUST]; PMID 29087512, 23341029
- Il1b: chromatin immunoprecipitation assay, inferred by curator [GTRD, TRRUST]; PMID 17283046, 29087512, 27924024
- Aldh1a1: chromatin immunoprecipitation assay, inferred by curator [GTRD, TRRUST]; PMID 29087512, 27924024, 22740640
- Col3a1: chromatin immunoprecipitation assay, inferred by curator [GTRD, TRRUST]; PMID 29087512, 2760041, 27924024
- Angpt2: chromatin immunoprecipitation assay, inferred by curator [GTRD, TRRUST]; PMID 17287278, 29087512, 27924024
- Nr3c1: chromatin immunoprecipitation assay, inferred by curator [GTRD, TRED]; PMID 27924024, 17202159; inferred by curator [TRRUST]; PMID 9657066, 29087512, 9259052
- Pdpk1: chromatin immunoprecipitation assay, inferred by curator [GTRD, TRRUST]; PMID 29087512, 27924024, 19910471
- Jdp2: chromatin immunoprecipitation assay, inferred by curator [GTRD, TRRUST]; PMID 12903123, 29087512, 27924024
- Cat (catalase): chromatin immunoprecipitation assay, inferred by curator [GTRD, TRRUST]; PMID 29087512, 7929191, 27924024
- Egr2: chromatin immunoprecipitation assay, inferred by curator [GTRD, TRED]; PMID 27924024, 17202159
- Il3: inferred by curator [TRRUST]; PMID 8662845, 29087512
- Pdk1: chromatin immunoprecipitation assay, inferred by curator [GTRD, TRRUST]; PMID 29087512, 27924024, 19910471
- Mmp3: inferred by curator [TRED, TRRUST]; PMID 17202159, 17348021, 29087512
- Ptpn4: chromatin immunoprecipitation assay, inferred by curator [GTRD, TRRUST]; PMID 27924024, 29087512, 10338504
- B4galnt1: chromatin immunoprecipitation assay, inferred by curator [GTRD, TRRUST]; PMID 27924024, 29087512, 24102378
- Trp73: chromatin immunoprecipitation assay, inferred by curator [GTRD, TRRUST]; PMID 29087512, 27924024, 15302867
- Cxcl1: chromatin immunoprecipitation assay, inferred by curator [GTRD, TRRUST]; PMID 20671197, 29087512, 27924024
- Gclc: chromatin immunoprecipitation assay, inferred by curator [GTRD, TRRUST]; PMID 9175757, 29087512, 27924024
- Spp1: chromatin immunoprecipitation assay, inferred by curator [GTRD, TRED, TRRUST]; PMID 19880446, 12815619, 12200434, 27924024, 17202159, 29087512
- Slc8a1: inferred by curator [TRRUST]; PMID 29087512, 19945464
- Cxcl2: chromatin immunoprecipitation assay, inferred by curator [GTRD, TRED, TRRUST]; PMID 15666090, 27924024, 12914794, 17202159, 29087512, 14597166
- Sdc4: chromatin immunoprecipitation assay, inferred by curator [GTRD, TRED]; PMID 27924024, 17202159
- Rdh7: chromatin immunoprecipitation assay, inferred by curator [GTRD, TRED]; PMID 27924024, 17202159
- Sftpb (surfactant associated protein B): inferred by curator [TRED, TRRUST]; PMID 17202159, 21148742, 29087512, 10409233
- Plin2: chromatin immunoprecipitation assay, inferred by curator [GTRD, TRRUST]; PMID 27924024, 29087512, 18854426
- Plaur: chromatin immunoprecipitation assay, inferred by curator [GTRD, TRRUST]; PMID 7929309, 29087512, 27924024
- Il13 (interleukin 13): chromatin immunoprecipitation assay, inferred by curator [GTRD, TRED]; PMID 27924024, 17202159
- Apoa1: chromatin immunoprecipitation assay, inferred by curator [GTRD, TRED]; PMID 27924024, 17202159
- Fgf7: chromatin immunoprecipitation assay, inferred by curator [GTRD, TRRUST]; PMID 29087512, 27924024, 15840658
- Col5a1 (collagen, type V, alpha 1): chromatin immunoprecipitation assay, inferred by curator [GTRD, TRED]; PMID 27924024, 17202159
- Ccl5: chromatin immunoprecipitation assay, inferred by curator [GTRD, TRRUST]; PMID 19828633, 29087512, 27924024
- Nfe2l1: chromatin immunoprecipitation assay, inferred by curator [GTRD, TRED]; PMID 27924024, 17202159
- Il11: chromatin immunoprecipitation assay, inferred by curator [GTRD, TRRUST]; PMID 27924024, 29087512, 20927330, 12929935
- Mmp19 (matrix metallopeptidase 19): chromatin immunoprecipitation assay, inferred by curator [GTRD, TRRUST]; PMID 11054540, 29087512, 27924024
- Il2: chromatin immunoprecipitation assay, inferred by curator [GTRD, TRED, TRRUST]; PMID 16168555, 8092900, 2124241, 27924024, 17202159, 29087512 and 1 more
- Mapk8: chromatin immunoprecipitation assay, inferred by curator [GTRD, TRRUST]; PMID 29087512, 27924024, 9746785
- Odc1: chromatin immunoprecipitation assay, inferred by curator [GTRD, TRRUST]; PMID 12054494, 29087512, 27924024
- Rdh16: inferred by curator [TRED]; PMID 17202159
- Tff2 (trefoil factor 2 (spasmolytic protein 1)): inferred by curator [TRRUST]; PMID 29087512, 19541923
- Th: inferred by curator [TRED]; PMID 17202159
- Cebpd: chromatin immunoprecipitation assay, inferred by curator [GTRD, TRRUST]; PMID 27924024, 29087512, 17273900
- Spi1: chromatin immunoprecipitation assay, inferred by curator [GTRD, TRED, TRRUST]; PMID 9988737, 17202159, 29087512, 27924024
- App: chromatin immunoprecipitation assay, inferred by curator [GTRD, TRED]; PMID 27924024, 17202159
- Fam89b: chromatin immunoprecipitation assay, inferred by curator [GTRD, TRRUST]; PMID 27924024, 29087512, 12379279
- Ccl12: chromatin immunoprecipitation assay, inferred by curator [GTRD, TRRUST]; PMID 18443042, 29087512, 27924024
- Bdkrb1: chromatin immunoprecipitation assay, inferred by curator [GTRD, TRED]; PMID 27924024, 17202159
- Tgfb1: chromatin immunoprecipitation assay, inferred by curator [GTRD, TRRUST]; PMID 29087512, 27924024, 17270292
- Nat2: chromatin immunoprecipitation assay, inferred by curator [GTRD, TRED]; PMID 27924024, 17202159
- Acp5: chromatin immunoprecipitation assay, inferred by curator [GTRD, TRED]; PMID 27924024, 17202159
- Nacc1: chromatin immunoprecipitation assay, inferred by curator [GTRD, TRED, TRRUST]; PMID 17202159, 14521994, 29087512, 27924024
- Col7a1: chromatin immunoprecipitation assay, inferred by curator [GTRD, TRED]; PMID 27924024, 17202159
- Col1a1: chromatin immunoprecipitation assay, inferred by curator [GTRD, TRED]; PMID 27924024, 17202159
- Maf (MAF bZIP transcription factor): chromatin immunoprecipitation assay, inferred by curator [GTRD, TRRUST]; PMID 29087512, 27924024, 14521912
- Nos2: chromatin immunoprecipitation assay, inferred by curator [GTRD, TRED, TRRUST]; PMID 16274887, 29087512, 27924024, 17202159, 15009112, 20430007 and 1 more
- Gstm1: chromatin immunoprecipitation assay, inferred by curator [GTRD, TRED]; PMID 27924024, 17202159
- Sdc1: chromatin immunoprecipitation assay, inferred by curator [GTRD, TRED]; PMID 27924024, 17202159
- Il5: chromatin immunoprecipitation assay, inferred by curator [GTRD, TRED]; PMID 27924024, 17202159
- Nck2: chromatin immunoprecipitation assay, inferred by curator [GTRD, TRRUST]; PMID 27924024, 29087512, 11514578
- Defb2: chromatin immunoprecipitation assay, inferred by curator [GTRD, TRRUST]; PMID 15494486, 29087512, 27924024
- Tnfrsf11b: chromatin immunoprecipitation assay, inferred by curator [GTRD, TRED]; PMID 27924024, 17202159
- Gnrhr: inferred by curator [TRED, TRRUST]; PMID 17202159, 29087512, 10194763
- Apoc3: inferred by curator [TRED]; PMID 17202159
- Mmp2: inferred by curator [TRED, TRRUST]; PMID 20353950, 16258061, 16699069, 17202159, 29087512
- Itga5: chromatin immunoprecipitation assay, inferred by curator [GTRD, TRRUST]; PMID 29087512, 21592318, 27924024
- Tff3 (trefoil factor 3, intestinal): inferred by curator [TRED]; PMID 17202159
- Mt3: chromatin immunoprecipitation assay, inferred by curator [GTRD, TRED]; PMID 27924024, 17202159
- Socs3 (suppressor of cytokine signaling 3): chromatin immunoprecipitation assay, inferred by curator [GTRD, TRRUST]; PMID 17609438, 27924024, 29087512, 18571793, 17947670
- Il23a (interleukin 23, alpha subunit p19): chromatin immunoprecipitation assay, inferred by curator [GTRD, TRRUST]; PMID 19592489, 29087512, 27924024
- Ucp2: chromatin immunoprecipitation assay, inferred by curator [GTRD, TRED]; PMID 27924024, 17202159
- Nudt1: chromatin immunoprecipitation assay, inferred by curator [GTRD, TRED]; PMID 27924024, 17202159
- Ppp1r3b (protein phosphatase 1, regulatory subunit 3B): chromatin immunoprecipitation assay, inferred by curator [GTRD, TRRUST]; PMID 27924024, 29087512, 11123319
- Hfe: chromatin immunoprecipitation assay, inferred by curator [GTRD, TRED]; PMID 27924024, 17202159
- Plau: chromatin immunoprecipitation assay, inferred by curator [GTRD, TRED, TRRUST]; PMID 15558021, 27924024, 17202159, 29087512, 16510444
- Ly9: chromatin immunoprecipitation assay, inferred by curator [GTRD, TRED]; PMID 27924024, 17202159
- Aqp5: chromatin immunoprecipitation assay, inferred by curator [GTRD, TRRUST]; PMID 20522648, 29087512, 27924024
- Dcstamp: chromatin immunoprecipitation assay, inferred by curator [GTRD, TRRUST]; PMID 17402846, 29087512, 27924024
- Slc2a1: chromatin immunoprecipitation assay, inferred by curator [GTRD, TRRUST]; PMID 29087512, 27924024, 9407130
- Tesk1: chromatin immunoprecipitation assay, inferred by curator [GTRD, TRED]; PMID 27924024, 17202159
- Serpine1: inferred by curator [TRRUST]; PMID 9125213, 29087512
- Slc39a14: chromatin immunoprecipitation assay, inferred by curator [GTRD, TRRUST]; PMID 19179618, 29087512, 27924024
- Mmp7: inferred by curator [TRRUST]; PMID 11158322, 29087512
- Tnf: chromatin immunoprecipitation assay, inferred by curator [GTRD, TRED, TRRUST]; PMID 10754326, 11028563, 12509451, 27924024, 11739517, 17202159 and 1 more
- Cd14: chromatin immunoprecipitation assay, inferred by curator [GTRD, TRRUST]; PMID 29087512, 12482856, 27924024
- Ltf: chromatin immunoprecipitation assay, inferred by curator [GTRD, TRED]; PMID 27924024, 17202159
- Ifng: inferred by curator [TRRUST]; PMID 12594853, 14734615, 11801649, 8982782, 29087512
- Tbp: chromatin immunoprecipitation assay, inferred by curator [GTRD, TRRUST]; PMID 29087512, 27924024, 18710943
- Nfatc1: chromatin immunoprecipitation assay, inferred by curator [GTRD, TRED]; inferred by curator [TRED]; PMID 27924024, 17202159
- Sgpp1: chromatin immunoprecipitation assay, inferred by curator [GTRD, TRRUST]; PMID 19880446, 12815619, 12200434, 27924024, 29087512
- Prkar1b: chromatin immunoprecipitation assay, inferred by curator [GTRD, TRED]; PMID 27924024, 17202159
- Cdkn2a: chromatin immunoprecipitation assay, inferred by curator [GTRD, TRRUST]; PMID 29087512, 15688012, 27924024
- Nfe2l2: chromatin immunoprecipitation assay, inferred by curator [GTRD, TRRUST]; PMID 27924024, 19671797, 29087512, 19326073
- Mapk3: chromatin immunoprecipitation assay, inferred by curator [GTRD, TRED]; PMID 27924024, 17202159
- Ppara: chromatin immunoprecipitation assay, inferred by curator [GTRD, TRED]; PMID 27924024, 17202159
- Gfap: chromatin immunoprecipitation assay, inferred by curator [GTRD, TRRUST]; PMID 29087512, 27924024, 18055541
- Prdx3: chromatin immunoprecipitation assay, inferred by curator [GTRD, TRED]; PMID 27924024, 17202159
- Il12b: chromatin immunoprecipitation assay, inferred by curator [GTRD, TRED, TRRUST]; PMID 19893639, 27924024, 16893987, 17202159, 29087512
- Krt12: chromatin immunoprecipitation assay, inferred by curator [GTRD, TRED]; PMID 27924024, 17202159
- Wee1: chromatin immunoprecipitation assay, inferred by curator [GTRD, TRRUST]; PMID 29087512, 27924024, 11500387
- Il5ra: inferred by curator [TRED]; PMID 17202159
- Slc20a1: chromatin immunoprecipitation assay, inferred by curator [GTRD, TRED]; PMID 27924024, 17202159
- Hmox1: chromatin immunoprecipitation assay, inferred by curator [GTRD, TRRUST]; PMID 29087512, 27924024, 10893216
- Nrf1: chromatin immunoprecipitation assay, inferred by curator [GTRD, TRED]; PMID 27924024, 17202159
- Msr1: chromatin immunoprecipitation assay, inferred by curator [GTRD, TRRUST]; PMID 9632769, 29087512, 27924024
- Atp10a: chromatin immunoprecipitation assay, inferred by curator [GTRD, TRED]; PMID 27924024, 17202159
- Fasl (Fas ligand): inferred by curator [TRED]; PMID 17202159
- Ncan: inferred by curator [TRED]; PMID 17202159
- Ccnd3: chromatin immunoprecipitation assay, inferred by curator [GTRD, TRRUST]; PMID 8661116, 29087512, 27924024
- Crh: chromatin immunoprecipitation assay, inferred by curator [GTRD, TRRUST]; PMID 10517666, 29087512, 27924024
- Tpsab1 (tryptase alpha/beta 1): inferred by curator [TRRUST]; PMID 11157480, 29087512, 16730810
- Vim: chromatin immunoprecipitation assay, inferred by curator [GTRD, TRED]; PMID 27924024, 17202159
- Ifi205: chromatin immunoprecipitation assay, inferred by curator [GTRD, TRED]; PMID 27924024, 17202159
- Ldb1: chromatin immunoprecipitation assay, inferred by curator [GTRD, TRED]; PMID 27924024, 17202159
- Eno2: chromatin immunoprecipitation assay, inferred by curator [GTRD, TRRUST]; PMID 27924024, 29087512, 15024071
- Tpr (translocated promoter region, nuclear basket protein): chromatin immunoprecipitation assay, inferred by curator [GTRD, TRRUST]; PMID 21216290, 29087512, 27924024
- Vegfa: chromatin immunoprecipitation assay, inferred by curator [GTRD, TRED]; PMID 27924024, 17202159
- Nefl: inferred by curator [TRRUST]; PMID 29087512, 8180132
- Krt18: inferred by curator [TRRUST]; PMID 29087512, 1696235
- Mmp9: chromatin immunoprecipitation assay, inferred by curator [GTRD, TRED, TRRUST]; PMID 8226872, 13679081, 11114721, 10022864, 27924024, 21940623 and 4 more
- Sltm: chromatin immunoprecipitation assay, inferred by curator [GTRD, TRRUST]; PMID 10713700, 29087512, 27924024
- Col10a1: inferred by curator [TRRUST]; PMID 19417216, 29087512
- Prdx5: chromatin immunoprecipitation assay, inferred by curator [GTRD, TRED]; PMID 27924024, 17202159
- Slc6a4: chromatin immunoprecipitation assay, inferred by curator [GTRD, TRED]; PMID 27924024, 17202159
- Il4: chromatin immunoprecipitation assay, inferred by curator [GTRD, TRED, TRRUST]; PMID 12594266, 18768853, 27924024, 9889198, 17202159, 29087512
- Gast: inferred by curator [TRRUST]; PMID 29087512, 16139800
- Hbegf (heparin-binding EGF-like growth factor): chromatin immunoprecipitation assay, inferred by curator [GTRD, TRED]; PMID 27924024, 17202159
- Pea15a: chromatin immunoprecipitation assay, inferred by curator [GTRD, TRRUST]; PMID 29087512, 27924024, 23105093
- Igk: inferred by curator [TRRUST]; PMID 7816634, 29087512; inferred by curator [TRRUST]; PMID 7816634, 29087512
- Ifnb1 (interferon beta 1, fibroblast): chromatin immunoprecipitation assay, inferred by curator [GTRD, TRED]; PMID 27924024, 17202159
- Egr1: chromatin immunoprecipitation assay, inferred by curator [GTRD, TRED]; PMID 27924024, 17202159
- Jun: chromatin immunoprecipitation assay, inferred by curator [GTRD, TRED, TRRUST]; PMID 9252389, 22001392, 27924024, 17202159, 29087512
- Tnfrsf8: chromatin immunoprecipitation assay, inferred by curator [GTRD, TRED]; PMID 27924024, 17202159
- Phex: chromatin immunoprecipitation assay, inferred by curator [GTRD, TRRUST]; PMID 29087512, 27924024, 20817730
- Aanat: chromatin immunoprecipitation assay, inferred by curator [GTRD, TRED]; PMID 27924024, 17202159
- Tnfsf11: chromatin immunoprecipitation assay, inferred by curator [GTRD, TRRUST]; PMID 29087512, 15312241, 27924024
- Hmgcr: chromatin immunoprecipitation assay, inferred by curator [GTRD, TRRUST]; PMID 19095962, 29087512, 27924024
- Relb: chromatin immunoprecipitation assay, inferred by curator [GTRD, TRED, TRRUST]; PMID 17446175, 27924024, 17369819, 17202159, 29087512
- Twist1: chromatin immunoprecipitation assay, inferred by curator [GTRD, TRRUST]; PMID 12702582, 29087512, 27924024
- Icam1: chromatin immunoprecipitation assay, inferred by curator [GTRD, TRRUST]; PMID 27924024, 29087512, 11788788
- Ptgs1: chromatin immunoprecipitation assay, inferred by curator [GTRD, TRED]; PMID 27924024, 17202159
- Ctse: chromatin immunoprecipitation assay, inferred by curator [GTRD, TRRUST]; PMID 29087512, 22134960, 27924024
- Trp53: chromatin immunoprecipitation assay, inferred by curator [GTRD, TRRUST]; PMID 22859294, 10072388, 10348347, 27924024, 29087512
- Ctsl: chromatin immunoprecipitation assay, inferred by curator [GTRD, TRED]; PMID 27924024, 17202159
- Mmp13: chromatin immunoprecipitation assay, inferred by curator [GTRD, TRED, TRRUST]; PMID 14575638, 9115242, 27924024, 17202159, 29087512
- Cftr: chromatin immunoprecipitation assay, inferred by curator [GTRD, TRED]; PMID 27924024, 17202159
- Myod1 (myogenic differentiation 1): inferred by curator [TRED, TRRUST]; PMID 17202159, 29087512, 8120060, 19723510
- Slc38a1: chromatin immunoprecipitation assay, inferred by curator [GTRD, TRED]; PMID 27924024, 17202159
- Rab18: chromatin immunoprecipitation assay, inferred by curator [GTRD, TRRUST]; PMID 29087512, 23471881, 27924024
- Ttr (transthyretin): inferred by curator [TRED]; PMID 17202159
- Csf2: chromatin immunoprecipitation assay, inferred by curator [GTRD, TRED, TRRUST]; PMID 17202159, 29087512, 27924024, 15840658
- Tapbp: inferred by curator [TRED]; PMID 17202159
- F3: inferred by curator [TRED]; PMID 17202159
- Mmp12: chromatin immunoprecipitation assay, inferred by curator [GTRD, TRRUST]; PMID 18823978, 29087512, 27924024, 10807873
- Tgm1: inferred by curator [TRED, TRRUST]; PMID 17202159, 29087512, 15061870
- Ccl2 (C-C motif chemokine ligand 2): chromatin immunoprecipitation assay, inferred by curator [GTRD, TRRUST]; PMID 18795166, 23583295, 27924024, 9042660, 29087512
